FOXK1 (forkhead box K1)
Homo sapiens, ChEA3 tissue library, heart

Content: genes co-expressed with the factor in samples of this tissue

Co-expressed genes (300):
TTLL5, ZNF347, RABGAP1, TOGARAM1, LYST, PPP4R3B, JAK3, EPG5, FANCM, PCDH17, ARFGEF3, ZC3H14, FSIP2, SPP2, CDH17, CAMK4, ABCC4, POGLUT1, BAZ1A, SLC35A5, MED12L, C16orf54, ADCYAP1, TTC41P, ZNF123P,
EXOC7P1, SCGB1D4, JAKMIP1, APOH, IQCC, MYCBPAP, WFDC11, NTPCR, RP5-1063M23.3, SULT1A1, BBOF1, FANCG, KIAA1328, GOLGA2P7, FAM107B, ADAMTSL3, STK40, SLCO5A1, CLASP2, NEK9, HECTD4, DNAJC10, SIK3, SRGAP2, CNOT2,
ABHD5, MBNL1, IL13RA1, GRWD1, ATAD5, WNK2, FRK, ODC1, SEC11A, RGS18, ARHGEF12, NEDD4, RAC1, TOM1L2, CLU, WSB1, CFLAR, RREB1, PTPRS, SOD2, ZNF516, MIDEAS, ZXDC, ARHGAP6, ATP5F1E,
ZC3HAV1L, PLXNA4, PKD1P1, H6PD, FAM193A, ELOA3P, SLC7A5P2, PPP1R26P1, TTC28, IRS1, ELOA3BP, SBF1, C20orf144, GCN1, HTT, TRPS1, AMBRA1, MEGF8, CDK13, RGPD5, ZZEF1, NTN3, NID1, TSHZ2, DDI1,
TNRC6B, USP22, POMK, ZNF423, GTF3C1, PLEC, H2AC20, CITED2, UBR4, CHD2, PCDHGB7, CBFA2T2, DIDO1, NOL9, BNIP3P42, ARL10, TBC1D5, ANKRD30BL, SAMD11P1, BAHCC1, HES7, CALR, KMT2D, NOTCH1, RP11-958N24.1,
SLIRP-OT1, HERC2, TBC1D16, CABIN1, CHD6, ZNF445, RGS12, HUWE1, TMPPE, RP11-486G15.1, RP11-927P21.7, SPTBN1, ZXDB, MED12, INTS1, ITPR1, CHD8, PRRC2B, KLHL11, ZNF236, SMAD6, ZBED6, TCAF1P1, PRPF8, CDCA4P4,
WDR27, ZNF8-ERVK3-1, FBXL18, ATP6V1G1P4, USP17L7, IFIT1, PLXNA2, H4C2, STKLD1, CBX6, TNKS, SZT2, RP11-823P9.3, DNM1P47, AGO3, ANKRD16, KANSL1, PRDX2P3, SETBP1, NID2, CELSR1, CACNA1A, DCHS1, BBS1, ZNF460,
CTD-2522E6.4, PCDHB13, TBC1D27P, DNHD1, CAMSAP1, HDAC4, LAMA4, NBPF19, PCDHB19P, TBC1D24, HLA-B, FARP2, AHNAK2, ZNF652, CACNA1D, ERC1, LTBP1, RP11-216N14.5, ARHGEF11, ZCCHC14, AC002366.3, RAI1, TBX20, CARMIL1, CDK5RAP2,
EXOSC6, RAD54L2, RP11-544M22.13, KRT18P63, TNRC18, MTOR, RBM33, C4orf17, KCNH7, PRDM16, KIF26B, SYTL1, SH3BP2, SENP5, SPEN, OBSL1, UNC5C, SPTAN1, REV3L, ARHGAP31, RASSF8, KIF7, KCTD12, SLC16A8, S1PR2,
LMTK2, RP11-262H14.5, ZFYVE26, DZIP1L, GOLGA3, GAS1, SPATA25, RP11-723O4.6, FOXO3, ASXL2, MTCL2, ANKRD63, CASZ1, SEC16A, NF2, RNF213, PCDHGA11, BTBD7, PALM2AKAP2, CIMAP1A, ZNF324, ZNF746, CEP350, MSANTD1, ZNF318,
RP11-235E17.2, CFAP100, RP11-1236K1.8, ASAP3, ANKRD17, DPYSL2, RP11-1023L17.2, IFT140, ZDBF2, PRDM15, SDK2, H1-2, ZNF843, RETREG3, SOS1, DNMT3A, HCN4, SLC34A3, RP11-123C21.3, LAMC1, IRF2BPL, ASH1L, QRICH2, SEPTIN9, C17orf78,
GLG1, BNIP3P37, ZNRF3, WDFY3, AMER1, ZNF592, GLTPD2, ZNF496, COL14A1, TANC2, PTK6, GNL3L, JMJD1C, HIP1, UNC5B, KRT8P4, EGLN3P1, UBR5, SFI1, ALK, ZSCAN22, SSH2, AC006509.7, AC109631.1, NME9
